Transcription factor: Nr3c1 (nuclear receptor subfamily 3, group C, member 1) (part 3 of 5)
Species: Mus musculus
Database: TFLink, small- and large-scale evidence

Targets, continued:
Hoxa2, Ccnh, Camk2d, Uqcr10, Cd300a, Fam76b, Nelfa, Or8b12i, Lad1, Plekha4, Sox11, Tomm20, Cfap54, Tcea3, Gm42674, Shfl, Fgb, Trav21-dv12, Syngr4, Kcnh6, Krtap5-3, Ak3, Focad, Fmo4, Flywch1,
Wfdc16, Farsb, D430019H16Rik, Cog8, Prkch, Nxpe3, Epha1, Foxc1, Prkar2a, Bhlhe23, Garre1, Plekhm3, Tubb5, Ppie, Vax2, Cldn19, Arf4, Ly6g, Kcnip2, Malsu1, Atxn7l2, Ighv1-24, Nrde2, Cd3d, Zfyve28,
Ginm1, Cdh8, Spmip2, Rps18-ps6, Upf3a, B230307C23Rik, Intu, Elovl5, Slc25a42, Sgsm3, Dalrd3, Tmem252, Nepn, Sirt2, Vps39, Dip2a, Scnm1, Stxbp5l, Sipa1l1, Nppa, Smc1b, Man1c1, Fibp, Il1rn, C87499,
Rhbdd3, Gm9925, Praf2, Zfp764, Adamts6, Bloc1s5, Chst8, Xntrpc, Htr1f, Nxnl2, Bdh2, Ccdc27, Cd300lf, Itk, Calcoco1, Zfyve21, Folh1, Slc24a3, Irf2bp1, Unc13d, Ncf4, Qpctl, Kdf1, Sgpp2, Tmem161b,
Il24, Ikzf5, Klf5, Shpk, Ms4a15, Zfp410, Cul2, Gm42688, Purg, Vpreb1a, Zfp229, Wbp11, Otud7b, Abcb4, Retreg3, Gnb3, Tm9sf4, Zfp458, Fam174c, Ndufs1, Cwc25, Ear14, Sox18, Tmem270, Or10p22,
Frs2, Spdya, Mvb12b, Actb, Tmc4, Mrgprb2, Gm20671, Lcorl, Gzmn, Pex14, Phlpp1, Ccnf, Tle2, Slc25a4, Odad3, Sec24d, Gbp6, Il6, Gpr37l1, Zfp318, Lyar, Efcc1, Ythdf3, Dcaf17, Mettl27,
9430069I07Rik, Sp100, Fbxo6, Slc25a36, Adcy10, Ankrd52, Cav2, Nbea, Col11a1, Vps18, Ubash3b, Lsm11, Herc1, Tomm40l, Lpp, Tbata, Gpcpd1, Krt19, Cdk2ap2, Msh4, Pih1d1, Them5, Dph6, Gm20521, Ammecr1l,
Cetn4, Wdr86, Pomgnt1, C1qb, H2bc4, Mrps33, Abhd14b, Nln, Ttc39d, Aldh3a1, Ca5b, Cntnap1, Rgs2, Kpna4, Gm10961, Mob3c, Ptdss1, Zfp428, Nkain2, Gnb2, Wdr70, Hcls1, B3gnt7, Inafm2, Krtap10-29,
Hbs1l, Spg7, Cx3cl1, Iqsec1, Gna13, Coch, Mcc, Gm15517, Prrc2c, Gm3667, Baiap3, Gm42957, Neurl1b, Tcam1, Fbxw17, Rpl18a, Polr1f, Tpd52l1, Ankrd9, Ush1c, Or8h10, Cers2, Cenpa, Cep164, Septin3,
Adam18, Prkar1a, Gspt2, Ip6k3, Chad, Inhca, Fabp4, Slc25a38, Il23a, Zbtb16, Zfp935, Sos1, Ptp4a2, Kif1a, Pafah2, Clec4g, Gse1, Zfyve9, Ganc, Fam117a, Zfp113, Irag2, Cmtm2b, St6galnac4, Cip2a,
Hrg, Pola2, Tmem123, Hbb-bs, Saa4, Dusp13, Cdpf1, Rsf1, Fam180a, Tcf19, Clec1b, Ucp3, Alg11, Hba-x, Osgin1, Ankrd28, Cck, Slc22a4, Cox4i2, Nudcd3, Arsi, Gtf2e2, Tnip3, Perp, Smco2,
Acbd7, Myocos, Nefh, Ctsb, H2-T27, Dcph1, Prss44, Ms4a6c, Neil2, Gngt2, Smim3, Fggy, Hypk, Gdpgp1, Tspan8, Apold1, Zfp414, Zscan29, Tpk1, Esrra, Pycr1, Slc16a13, Or2h1, Hes5, Kmt5a,
Cstl1, Scn1b, Pex1, Umps, Baiap2l1, Zhx1, Trbj2-5, Cldn34b1, Mpp7, Zfp219, Mipol1, Pofut2, Fance, Rras2, Nufip2, Alox12, Poll, C7, Pramel1, Anxa4, Or11m3, Ppip5k1, Asb18, Kctd10, Saxo1,
Ess2, Dnajc16, Smim40, Serpina3c, Lactbl1, Asl, Pon3, Tacc2, Peli3, Ttc39c, Myl7, Or1j16, Slc27a1, Bcl2l12, Robo3, Cln3, Polr1b, Aip, Cdc26, Cul1, Sstr2, Serpina7, Dnajc21, Fkbp1b, Cbr1b,
Imp3, Irs4, Rxfp2, Tomm7, Mrpl58, Vps37d, Nhp2, Fam187b, Vapb, Cxxc5, Ramp2, Cenph, Gpr141b, Atp13a4, Anks4b, Or6c66b, Cldn8, Ppil2, Brk1, Wdhd1, Gpnmb, Ccdc121, Map7d1, Gm26596, Slc71a2,
Bcap31, Stam, Nr0b2, Bricd5, BC147527, Orc4, Atp8a2, Ubr1, Asrgl1, Rccd1, Nat8f5, Brd9, Mul1, Efr3b, Rbm41, B4galnt2, Opa3, Niban2, Tet3, Uckl1, Rcl1, Slc34a3, Relt, Traj34, Atp6v1e2,
Scml2, Phf13, Fnip2, Yaf2, Cst8, Psg18, Clip4, Timm10b, B3galnt1, Mxd4, Zmat4, Or5k16, Rars2, Nnmt, Rapsn, Gfm1, Mag, Lgals4, Tmem88, Fermt3, Ascc1, Rassf4, Thnsl2, Abhd11, Chchd10,
Ercc6, Dynlt5, Nkiras1, Slc18b1, Gapvd1, Alg2, Myf6, Afm, H2-DMb1, 1700034E13Rik, Rasgrp3, Ooep, Grip2, Pla2g4c, Or10ad1b, Dtnb, Cdkal1, Map3k10, Nox4, Thg1l, Pram1, Zfp574, Wwox, Ppm1n, Enoph1,
Mcat, Pmm2, Rhpn2, Tcp1, Tmem126b, Myh9, Fut7, Rcor2, Nudt16, Hpca, Arl6ip4, 1700067P10Rik, Or6aa1, Stard7, Ccdc14, Arhgef10l, Ntm, Cux1, Dux, Mybph, Dkk4, Iyd, Morn3, Phkg2, Nmt2,
Zfp984, Lars1, Cul4b, Tex10, Lima1, Fbxo41, Cpsf7, Hccs, Foxp2, Pfn3, Piezo1, Hdhd3, Gm4491, Septin4, Smarcd1, Smad7, Ddx6, Napsa, Serpinb6b, Pkd1l3, Psmd1, Dedd, Cntrl, Atxn2, Adra1b,
Polq, Aspscr1, Rnf2, 4921513I03Rik, Grm5, Syt7, Ccr2, Abcc5, Cast, Serpina3g, Pptc7, Csta3, Col3a1, Map3k8, Vkorc1, Ifna14, Spmap2, Ctbp2, Slc16a1, Rpf1, Ano9, Brinp3, Trmt2b, Samd14, Tas2r140,
Ube2j2, Bop1, Mettl14, Mug1, Reep4, Ranbp3l, Ighv1-77, Tmem39b, Creb3l3, Ankdd1b, B4galnt4, Slc35b4, Ece2, Tra2b, Srprb, Crtap, Hunk, Spink10, Tgfbrap1, Ccl6, Ppp2cb, Dgkd, Epop, Lyzl4, Utp23,
Klrg1, Slc4a1ap, Pgap3, Tbx2, Ugt2b5, Psma5, Yes1, Plrg1, Atf7, Lzts2, Tmem165, Pelp1, Gm2897, Hbegf, Tppp, Tada3, F930015N05Rik, Selenon, Prr3, Tut1, Atp23, Gk, Ormdl2, 4933408J17Rik, Ybey,
Ciita, Prc1, Prss53, Cdh11, Or8j3, Golt1a, Prim2, Plxdc1, Rprd1a, Hoxc4, Gm14412, Arid4a, Zfp866, Pfkm, Pcyt1a, Nucks1, Adrb2, Samm50, Acot7, Psme3ip1, Akap3, D8Ertd738e, Rreb1, Srsf4, Myo1e,
Cfh, Cfap206, Nup42, Ifi207, Lypd8, Itgb2, Ttc22, Meis1, Tmsb10, Mrpl16, Cmtm7, Marchf9, Tfam, Cd44, Lrrc10, Napb, Gm14305, Nucb1, Adam34l, Gmpr, Stard10, Mpl, Plekhh1, Haspin, Snip1,
Pramel11, Prkcsh, Polr3a, Ube2v1, Methig1, Epdr1, Col6a3, Malrd1, 3425401B19Rik, Ntsr2, Pcyt2, Syt8, Lilrb4a, Katnal1, Glul, Or2n1d, Gm17728, Ppp2r5c, Ndufa13, Cd14, Cited4, Pmf1, Aplnr, Piezo2, Psmf1,
Gabarapl2, Vmn2r71, Gpr63, Maip1, Hsd11b2, Tbkbp1, St14, Ckb, Or9a4, Gbp10, Kcna2, Fam114a1, Abhd16a, Usp30, Kif5a, Tsg101, Epn1, Cyp2d40, Idi1, Tdh, Mst1r, Pusl1, Lrrc8d, Narf, Psmd2,
Aldh2, Prdx2, Parp11, Mtus2, Il12a, Ptbp3, Papolb, Gm21905, Clptm1l, Gm10306, Prdm13, Plaat1, Kcnj3, Klhdc4, Cpd, A3galt2, Tbp, Spag4, Ap4s1, Clk3, Ash1l, Lrrc18, Spaca4, Msantd4, Ssbp4,
Homer2, Gstm5, Prkca, Slc41a1, Apmap, Terf2, Pcid2, Pik3r2, Rpl36a, Pan2, Gm10271, Zfp352, Gm5269, Fundc2, Stxbp2, Myo10, Mdm2, Nox1, Acox2, Dpep2, Med9, Pwp1, Arhgap33, Zdhhc20, Slc30a2,
Nek5, Tbx5, Lrrn2, Tex30, Nkx2-1, Klk9, AI854703, Fbln1, Mrpl57, Cdca2, Trpm3, Tc2n, Dnajc24, Gm11110, Cimap3, Psmd14, Inpp4b, Vmn1r226, Oat, Fzd8, Klk7, Vti1a, Cep126, Tfap2b, Gpatch2,
Josd2, Dnajc14, Gm10203, Upb1, Actl7b, Npm1, Sec61g, Cyp4f13, Slc25a19, Nlrp10, Wipi2, Ly6i, Pih1d2, Izumo1, Fhdc1, Zfp715, Asb2, Klc4, Fgl2, Pdcl3, Ints13, Rpl23, Smim15, Zfyve1, Zbtb21,
Rgl1, Gm14496, Garem2, Cerkl, H2-T23, Lamtor4, Cox5b-ps, Calcr, Zfp992, Rab3il1, Stard6, Mdh2, Abca9, Smad5, Hormad1, Svs3a, Mmp17, Tent5b, Osm, Imp4, Best1, Mrps11, Rangrf, Uevld, Brd2,
Aagab, Mitf, Otud4, S100a4, Orc5, Coro7, Smim43, Lrrc75a, Tex29, Txn1, Kcnj13, Whamm, Med19, Or5ak20, Cd36, Igfbp7, Slc44a1, Med24, Plb1, Rae1, Or2ag2b, Kif1b, Rnase4, Smndc1, Tasor,
B630019K06Rik, Papolg, Pkp1, Nos3, Scgb2b24, B3galt1, Ccdc102a, Rad54b, Pfkp, Odad4, Fig4, Dynlrb1, Arnt2, Pabpc5, Acsm3, Cyb561, Iqce, St3gal4, Mutyh, Samd5, Plxnb1, Iqcf5, Hoxa1, Fam240a, Mob4,
Tceanc2, Klf17, Ctdsp2, Lysmd2, Arl13b, Art5, Gramd2a, AA474408, Mex3d, Rimklb, Taok1, Arhgap6, Gpr68, Pdlim2, Itpripl1, Myt1, Duxf3, Apex1, Angptl2, Ppp6r1, Nenf, Nop9, Mettl3, Llgl2, Ptch1,
Ctnnal1, Gcgr, Dpp10, Tlr1, Nudt15, Zfp1007, Glra1, Vegfa, Kidins220, Chrng, Drd1, Tsc2, Atpsckmt, Slc5a3, Phactr3, Fbxo16, Duoxa1, Pdk2, Gpc4, Tk2, Bltp3a, Rab3gap2, Rhobtb2, Tle1, Uqcrh,
Msc, Slc7a3, Aldh16a1, Dppa3, Hnf4a, Sec11a, Prss57, Cd59a, Kdm6a, Ccdc34, Gabpa, Adam20, Avl9, Tmem67, Pcdhgb6, Rem1, Ap2m1, Olig2, Os9, Mzt2, Clcnka, Fam107b, Bloc1s2, Kctd12, St6galnac5,
Zfp276, Tmem94, Acyp2, Phf20, Blk, Klk1, Slc25a23, Aamdc, Kif2c, Ndst1, Wnk1, Kdr, Twist1, Gm3727, Snurf, Dhrs7, Tmtc4, Alpk3, Ppp1r9a, Zdhhc18, Prkcq, Hacd2, Elapor2, Gm5565, Ptdss2,
Or14c45, Smim26, Tmsb4x, Dnajb3, Ltk, Dna2, Cox15, Myl10, Grin2d, Trim62, C1ql2, Rusc1, Myzap, Plcxd2, 1700025C18Rik, Pdlim4, Fsbp, Cxcl13, Adh5, Lrrc52, Rbmx, Gon4l, Adgrf3, Tepsin, Smarcad1,
Dysf, Zfp90, Rnf182, Kl, Mucl2, Sars1, Gins3, Cog7, Cox8b, Pla2g3, Krt16, Serpine2, Timm9, Csrnp2, Zfp119b, Taf15, Pigp, Dpp4, Fancf, Nsmce4a, Gtf2a2, Sspo, Kmt5b, Hif3a, Adh4,
Dnah3, Grin1, Or5t15, Nbeal1, Gng3, Picalm, Abra, Desi1, Uri1, Creb1, Adam11, Znfx1, Fa2h, Znhit2, Or4s2b, Atp11c, Plod1, Golph3, Rnf169, Hmgb1, Mup3, Krtap4-25, Ddi1, Faah, Rbm6,
Clca2, Uggt2, Eef1a1, Ppp2r2d, Dtx3l, Lonp1, Trav6-3, Tarm1, Nlrc4, Gm20518, Ankrd61, Gal3st1, Kif9, Kctd12b, Dap, Pitx2, Hsd17b8, Ccdc160, Defb13, Arl10, Mroh5, Sh2d3c, Vsnl1, Arhgap4, Rtca,
Aass, Cst3, Arf6, Matcap1, Nf2, Taar7a, Trp53inp2, Trbv30, Cldn12, Sema6d, Mad2l1, Anks1b, Rnpepl1, Akr1c14, Nhlrc1, Rai14, Pde1b, Tfap2e, Smim14, Unc13a, Tlr7, Wnt1, Grm6, Or4e5, Zfp683,
Fignl2, Apof, Susd1, Tmem115, Jup, Txndc2, Bach1, Atg2a, Atf6, Smyd3, Lpcat2, Or8b44, Zfp397, Cyp4a12b, Acd, Tbc1d4, Hoxc5, Lrpap1, Zc3h12a, Naxd, Jag1, Dync1li2, Kcna4, 4930535I16Rik, Sln,
Bmpr2, Parp3, Drc11l, Nkd1, Mzf1, Med18, Ccdc141, Ercc6l, Spindoc, Six5, Or11g27, Rnh1, Plbd1, Asphd2, Helz2, Gabrb2, Man1a2, Mrtfa, Snapc3, Trav7-1, Dnajc18, Wdr36, Tcf15, Bmp4, Unc13c,
Rpl29, Zfp933, Myh6, Mmp13, Tbl3, Pax7, Snrpf, Gm5468, Dcpp1, Angel2, Plin2, Sertm2, Ints3, Pabpn1l, Strip2, Ano4, Cryz, Pcf11, Gpsm1, Ubl5, Slc6a5, Il1a, Zbtb24, Rnf6, Dpm2,
Gcm2, Dvl1, Cebpa, Trps1, Mrc1, B4galt1, Naca, Zbtb6, Gtf3c3, Skint3, Sh2d4b, Grk2, Hephl1, Ndufs2, H2bc9, Map3k12, Slco1a1, Nrip1, Ngf, Six2, Mia, Pnma2, Clec4e, Csnk1a1, Lalba,
Zfp418, Thsd4, Dusp18, Yjefn3, Dlx2, Aff2, Prickle3, Prss8, Dkc1, Zfp51, Frmd6, Actc1, Nt5dc1, Wdr83, Nsun5, Syt2, Pelo, Ppp2ca, Osr2, Eef2k, Chka, Fpr3, Rad1, Cyyr1, Oga,
Zfp652, Polr2h, Gsta5, Pcdhb17, Gzf1, Api5, Flt3l, Trav13-2, Or1j15, Spdef, Sephs1, Gpr22, Katnb1, Selenbp1, Gm10308, Mbp, Epha8, Prag1, Ppargc1b, Lbx2, Frg1, Ankrd33b, Emc4, Prkx, Habp2,
Mafa, Pglyrp2, Gtf2f1, Dgat1, Lancl3, Pcsk7, Srek1, Zfp672, Foxg1, Zfp689, Wdr59, Mpp1, Clvs2, Casp7, Lrriq1, Vcan, Lrrn4cl, Cebpg, Dcun1d3, Svip, Krt33b, Clca3a1, Carm1, Bcl2l2, Qars1,
Fxyd1, Immp2l, Cacna1b, Stimate, Hcfc1, Znrd2, Mtnap1, Cdk5rap3, Vmn2r130, Srrm3, Pdcd1lg2, Or10d5, Babam1, Mapkapk3, Tet2, Klk8, Rab43, Rabepk, Zfp142, Sdhaf2, Atp13a2, H4c1, Gdpd1, Or5g23, Tbx1,
Amz1, Lrrc41, Vnn3, Ophn1, Ints14, Eif1ad, Iftap, Arhgef16, Tmem127, Med11, Cib4, Nans, 1700064H15Rik, Jpt2, Polr1g, Tomm70a, Camk1, Henmt1, Slc39a11, Slfn1, Fgf20, Cntnap5c, Frg2f1, Zscan2, Mien1,
Ube2d3, Ms4a4a, Zfp273, Depdc1b, Fam98b, Pkmyt1, Troap, Tial1, Otc, Cep57l1, Rgs7bp, Sting1, Tmem116, Entpd8, Gab3, Bbs10, Bora, Abhd15, Ntan1, Myo3a, Cyp2c54, Akap10, Wars2, Pdgfrl, Slc5a5,
F13a1, Nme2, Lrrc8c, Ndufs7, Cd276, Ms4a6b, Bdh1, Svbp, Mid2, Egln1, Rbp7, Timp2, Padi2, Trpc4, Psap, Chrna7, Tas2r131, Tubgcp2, Plcd3, Haao, Kcnip3, Nbn, Serpina3n, Xrn2, Arhgap1,
Eno2, Abcb7, Creb3l1, Cacng7, Tab1, Cacng3, Odc1, Map3k7cl, Mfng, Mpzl2, Ugt2a3, Pex5l, Esp31, Egfem1, Sh2b3, Epgn, Fam171a1, Aprt, Camk2g, Mosmo, Septin11, Hykk, Or3a1, Itgax, Rflna,
Abtb1, Pzp2, Chst11, Brd3, Slc11a1, Ttc23, Tmem263, Pigw, Arhgef37, Spib, Gm17606, Agk, Foxo4, Rfx3, Fcgbp, Fgf5, Rps14, Zhx2, Rhou, Ccdc124, Dapk2, Gpn3, Cplane1, Kcnj15, Caml,
Neurod6, Fam117b, Vmn1r4, Strap, 9630041A04Rik, Nat10, Uqcrb, Dnajc19, Snapc5, Otop1, Mtss1, Lce1d, Sobp, Tgtp2, Sdad1, Rps23rg1, Slc4a11, S100a16, Ntng2, Afdn, Catsperg1, Gjc1, Mpdu1, Art4, Ccdc59,
Pitpnc1, Snx2, Bcar3, Dennd6b, Serpina1f, Nkx2-9, Kcnj11, Ttc4, Ccdc80, Saal1, Sirt1, Slc46a3, Or8c9, N4bp2, Taf11, Dnah7c, Ppp1r14bl, Paip1, Zyg11a, Cntn1, Slc6a12, Ano1, Npvf, Tcl1b4, Lmod3,
Dnajc27, Shbg, Mob1a, Snx33, Zfp622, Nrg2, Bhlha15, Prr23a1, Ccl24, Ptgfrn, Vps8, Fut10, Dglucy, Tpra1, Apeh, Krtap10-25, Ube3a, Sec23a, Cables2, Slc2a12, Ppp1r13l, Mrpl47, Eif1a, Plin1, Hsd17b11,
Dscaml1, Chchd2, Lcmt2, Or8b37, Zfp959, Srsf6, Cstf3, Xndc1, Vcpkmt, Faap100, Crybg3, Gpr62, Asb5, Tssk1b, Fgd2, Syt12, Clec3a, Cyp21a1, Ms4a10, Arsa, Slc16a11, Tecpr2, Btbd9, Gphr, Fv1,
Kif20b, Ubc, Rps8, Trpc5os, Cfap47, Txndc12, Egfr, Msl3, Lgr6, Gfpt1, Chmp2a, Fgf15, Pate6, 2310009B15Rik, Dmd, Mdm4, Umod, Mospd2, 1700069L16Rik, Kif16b, Gm28539, Kpna3, Oma1, Phf20l1, Slc75a1,
Aire, Rcor1, Tuba4a, Ccr9, Aimp1, Rnf166, Cbx4, Ccdc66, Nrbp2, Ptrh2, C8b, Taar7d, Dao, Nfix, Rab27a, Naga, Srrm4, Lyg2, Slc4a2, Dnase1l3, Mrpl30, Gm20661, 2010106E10Rik, Taf4b, Mnt,
Gpc1, Man2b1, Skida1, Cxcl1, Ski, Map3k9, B3gnt6, Glce, Gm17364, Nhej1, Tstd3, Zrsr2-ps1, Col6a1, Tasp1, Ttll13, Nutf2, Cox18, Gm525, Tram1, Cdkl1, Zfp729a, Tmem178, Gm14548, Vps50, Igkv3-4,
Defb1, Ngp, Trim12a, Bend3, Acsl4, Cdk2, Gad2, Pcnp, Vmn1r203, Zfp65, Eprs1, Taf3, Gm17087, Aaas, Fdxacb1, Trav3-4, Sohlh1, Acsbg2, Zfp334, Shtn1, Or8j3c, Sigirr, Ciao3, Traj37, Man2a1,
Kctd9, Spdye4b, Lhfpl4, Zfp654, Med14, Hao2, Gpr183, Ambn, Nfe2l1, Ddc, Rab4a, Dpm3, Spock2, Zfp566, Treml4, Phf8, Alas1, Tmem50a, Tspyl2, Ift80, Usp35, Zfp830, Ccl28, Epb41l3, Hipk2,
Sepsecs, Treml1, Phf11a, Psmd8, Zfp101, Utp11, Trp53bp1, Capn10, Tnip1, Nol3, Shq1, Cpa5, Cpne3, Psg22, Efcab6, Zfp748, Tspyl4, Rpl27a, Gabrr2, Zbtb43, Irak1, Gm43738, Gtpbp3, Npas1, Uba6,
Kank4, Sipa1l2, Igfbp3, Ocln, Arhgap35, Pja2, Nupr2, Ripor2, Tmed5, Nat8f2, Sel1l, Rrm1, Ube2k, Rassf3, H2-M3, Ighv1-15, Adgra3, Kcna3, Ttc17, Mup21, Slc38a11, Slc9b2, Hells, Commd5, Parvb,
Bag2, Smpdl3a, Eef1g, Ccdc116, Plcg2, Glra3, Krt15, Ache, Lin9, Gm10941, Ubl3, 6030452D12Rik, Or13a27, Zfp879, Ccdc25, Hpgds, Maob, Sin3a, Opalin, Akr1b7, Slc15a4, Cyp46a1, Dnah9, Rtf2, Tent5c,
Hnrnpk, Ins2, Pkib, Pf4, Mpdz, Htr7, Mrps26, Gsdme, Chrm3, Abcb6, Ttll1, Tff1, Cers1, Apoc4, Sprr2k, Flna, Map2k4, Trim23, Or9m1b, Cttnbp2nl, Tmprss2, Adad1, Arhgef4, Slc25a54, Hacl2,
Tnfrsf12a, Appl1, Chrm1, Kbtbd12, Tagap, Eral1, Ergic2, Eftud2, Muc15, Slc25a10, Tmprss5, Eif1ad10, Atf4, Tmem231, Boll, Or10g3, Slf1, Cldnd2, Fgl1, Lrfn4, Ccser1, Spata32, Dcn, Or6c76b, Cfap221,
Nkx2-4, Marveld1, Plk1, Them6, Skil, Fyb2, Zfp975, Tifab, Ints10, Tspear, Syngr3, Mt1, Trbj2-1, Neil1, Cga, Rcbtb1, Il11ra1, Mcee, Traj39, Ugt2b35, H2bc1, Scn2a, Mycbpap, Tnnt1, Foxl1,
Slc2a4, Vmn2r106, Tgif2, Gpr153, Or4f14b, Ech1, Clec2h, Gtf2a1l, Sytl1, Smc3, Cstdc6, Sap25, Impa1, Ireb2, Dnajc13, Erlin2, Igkv12-46, Meioc, Slc38a2, Aar2, Szrd1, Ccdc112, Grtp1, Rtcb, Crygb,
Zbtb42, Gm5930, Pomt2, Ggt7, Ankrd29, Slc6a17, Wdr82, Rspo2, H1f8, Chaf1a, Taf7l2, Lclat1, Mblac2, Arhgef3, Ndufa1, Thop1, Ms4a7, Krtdap, Kif4, Pcsk5, Zfp473, Or5h23, Rab11fip2, Mtnd6, Klhdc10,
She, Mctp1, Exoc7, Pkdrej, Ttll7, Tbc1d13, Iqgap3, Prrc2a, Tm6sf1, Or7c19, Wdr91, Aldoa, Olfml3, Htr3a, Rbm34, Fcnb, Agap1, Cfc1, Tjap1, Pcdh1, Ggact, Gm20458, Supt16, Tmem14a, Tlk2,
Dusp3, Btg1c, Zp3, Lrrc17, Kif2b, Anxa7, Kdm4b, Son, Nr1i3, Akr1cl, Or2h2b, Selenbp2, Eif2a, Zkscan17, Dnmbp, Gorab, Tcaf3, Yap1, Nasp, Kiss1r, Dcaf7, Cd320, Plekhj1, Trbv3, Pbx4,
R3hcc1l, Tex50, Iah1, Inmt, Or8g4, Armh3, Angptl4, Ppm1g, Adck1, Zmynd10, Pheta2, Klk1b27, Loxhd1, Gm17409, Cybc1, Trim63, Abcd4, Ppm1d, Rnf167, Pid1, Nkiras2, Hoxd8, Mtss2, Glmp, Tmem95,
Tvp23b, Rcn3, Spdl1, Saa1, Snrpa1, Myof, Gpm6b, Kcne4, Slc26a2, Dusp6, Tbl1xr1, Spag5, Med29, Mill1, Popdc3, RP23-233O1.1, Tsga13, Galnt4, 6030469F06Rik, Gstm3, H2-T25, Emilin2, Or10al6, Tinf2, B4galt2,
Snx8, Ccdc50, Or4c116, Or11i1, Esp8, Eogt, Rnf115, Cntnap2, Thbs3, Gm20479, Prmt3, Prr14l, Cldn17, Sgo2, Rasgrp1, St18, Ezr, Rif1, Spata17, Fkbp7, Myl4, Syt4, Pcx, Ctsc, Ttyh1,
Msh2, Olig1, Syt15, Klhdc8b, Tmod2, Ndufa12, Gad1, Kdelr1, Sf3a1, Bmerb1, Arhgef28, Hnrnph2, Tent5d, Rbm8a, Hyal3, Fmo6, Zfp319, Sftpd, Adig, Gm11111, Serpinf2, Etaa1, Exo1, Polh, Defb29,
Plppr2, Rnf34, Tril, Fnip1, Ndufs4, Ncapg, Ddias, Crocc2, Cldn9, Potefam1, Cd27, Heatr3, Csf2ra, Cspg4, Hebp1, Cdk11b, Pax4, Cnga4, Ttc7b, Araf, Anln, Paqr3, Nup153, Zscan22, Zfp593,
Col4a4, Gfra4, Arid1b, Dkk1, Fpr1, Scart1, Hk1, 1700020N15Rik, H2bc14, Lamp5, Nipa2, Asic2, Sytl5, Prkn, Specc1l, Carmil3, Hmgcs2, Etfbkmt, Gpr21, Tas2r143, Arvcf, Rnf168, Or1af1, Ilk, Popdc1,
Hdac6, Cxcl2, Atp5f1d, Mcpt1, Ciao2a, Fcer1a, Pla2g2f, Prpf6, Pde3b, Polr2k, Dlg3, Ctdnep1, Gm11060, Zfp407, Zfp667, Cxcr6, Slc34a1, Zfp362, Syn2, B4galt7, Nbl1, Mllt1, Ramac, Lhcgr, Nipal4,
Usp25, Zbtb12, Scnn1a, Ptprb, Amer3, H2-Q1, A730018C14Rik, Zfp120, Cd6, Dnajb6, Mettl23, Mei4, Depdc5, Srr, Crisp1, Zfp449, Lax1, Gm37988, Mok, Naa11, Hba-a1, Siae, Yju2b, Meig1, Rev1,
Zfp422, Chd1, Rnf31, Mcl1, Mms22l, Bnc2, Or52b4, Cdca7l, Mrln, Acot2, Pik3r3, Gucy2f, Herc6, Gimap5, Lzts3, Tshb, Rpl4, Arl5b, Golgb1, Nr6a1, Ang2, Dclk3, Parp2, Crat, Mybbp1a,
Phf6, F5, E2f2, Hat1, Bnip1, Chmp4b, Ift25, Fads3, Ryr1, Rhbg, Gli1, Rab2a, Prkcz, Zfp687, Atf1, Fam72a, Slc26a5, Pdgfa, Stx8, Fstl1, Inhba, Acer2, Pgam5, Gm17268, Mfsd2b,
Acbd5, S100a6, Cldn4, Adgrg3, Zbtb34, Acta1, Ccdc121rt2, Hilpda, Stk39, Slc6a14, Sptbn2, Cass4, Afap1, Kcnmb3, Rab8a, Zfp663, Nck2, Rhno1, Gnrh1, Bbx, Lrrc15, Mtarc1, Shisa4, Mrpl46, Cyp4f17,
Efcab7, Ap1m2, Ffar2, Ltc4s, Or4f59, P2ry1, Bcl2l1, Fcer1g, Or9k2, Leprot, Cdh13, Aoc1l1, H2-Q6, Cabp4, Slc35b1, Slc8a3, Panx3, Gorasp2, Gpc6, 1700001O22Rik, Tas2r41, Cradd, Tia1, Herc2, Igkv6-13,
Nmd3, Igkv4-62, Cdc42ep5, Tor1aip1, Or1n2, Cfap144, Gnl2, Rdh1, Faim, Spn, Plcz1, Tal2, Actr2, Sytl3, Tiam2, Or1l4b, Cdhr1, Tmem45b, Mtnd5, Tmprss11a, Gk2, Or4d11, Chd6, Cbarp, Pabir1,
Eif4h, Kctd11, Atf2, Avpr1b, Hspa12a, Zfpl1, H1f3, Ccdc122, Oxtr, Cuedc2, Selenoi, Smad1, Traf1, Gm49342, Mfap1b, Clca1, Pcyt1b, Tbc1d8b, Chmp1a, Ppp1r3e, Acss2, Acadvl, Snn, Tbx18, Ivns1abp,
Acad12, Ackr4, Smox, Obox6, Sox30, Abcb1b, Setx, Slc10a4, Lrwd1, Myh8, Ypel5, Tprkb, L2hgdh, Mad1l1, Cdk1, Sclt1, Pgf, Sde2, Enpp3, Elfn2, Gm28043, Mbnl3, Nlrp12, Pdia5, Sec31b,
Epb41l4a, Gpr156, Rbm33, Dnpep, Per2, Serpina3m, Zfp648, Bysl, Synj1, Mrps27, Phax, Unk, Smdt1, Clec7a, Ccdc120, Or52w1, Sh3bgrl2, Card10, Fam120b, Wee1, H2-Q10, Susd3, Zfp280d, Arpc4, Cand1,
Gm3404, Ephb6, Epha5, Rnf111, Coxfa4, Prss39, Reep3, Qtgal, Osbpl1a, Ell, N4bp1, Ccdc177, Mrgpra9, Rhoc, Clhc1, 1700001K19Rik, Agtr2, Lca5, Dzip3, Clint1, Fanci, Cyp2c37, Bag5, Or12j5, Selenok,
Anapc15-ps, Zfp507, Gnaq, Khdrbs2, Tnn, Sft2d1, Pcnx2, Ren1, Adcy4, Plvap, Rbsn, Megf9, Kcnt1, Ltb4r2, Penk, Kmt2d, Plk3, Fmnl3, Zbtb7b, Yipf2, Eif4enif1, Rps6ka5, Mgat5b, Arx, Izumo1r,
Atp9a, Dlgap3, Nfkb2, Lypd1, Rad51, Rbm12, Msantd2, Rrm2, Rfesd, Nhlh1, Qtrt1, Nfxl1, Maf, Or13c7b, Sack1f, Gm3468, Zfp963, Arih2, B4galt3, Gpr27, Acrbp, Harbi1, Zfp821, Galnt13, Slc1a4,
Fer1l5, Tph2, Ube2s, Spcs1, Klhl23, Nusap1, Pnisr, Reep1, Or6c88, Ccdc63, Ift70a2, Sik1, Ifng, Zbtb8a, Brwd1, Pgm2l1, Gm5460, Lrrc14, Disc1, Slc15a2, Tnfsf18, Phyhipl, Maf1, Pax9, Il7r,
Kifc1, Serpinb6a, Cuedc1, Dbx1, Fam168b, Clec3b, Gip, Gphn, Kin, Tspan13, Caprin1, Aadacl2, Hspb6, Rps2, Tbpl1, Actr10, Myo19, Lmbrd2, Or1s2, Rem2, Tent5a, Atp5mc1, Cdc42se2, Marchf3, Zw10,
Lrp1b, Eif4g2, Pklr, Gm11733, Sgpl1, Clec2l, Spef1l, Otulin, Ebpl, Cldn6, Gdnf, Pik3r5, Lrrc39, Trp73, Poldip2, Tmem258, Clec18a, Entrep2, Lce1a2, Defb42, Igf2bp3, Ptbp1, Nsd3, Pdia2, Borcs6,
Cdh3, Ctr9, Pitpna, Or10ab4, Tmt1b, Bcl2l11, Ncf2, Chek1, Mocs2, Jun, Poc5, Mief2, Xkr4, Pitx3, Cpvl, Sec61a1, Hsd3b3, Wdr55, Nipsnap2, Usp17le, Tom1, Tti1, Flcn, Fbll1, Kcnab2,
Marchf1, Zfp169, Bnip3l, Ctnnbl1, Frzb, Bbox1, Zfand5, Arpc2, Acvrl1, Zranb3, Neurog3, Exoc4, Robo2, Sorl1, Or1b1, Cttn, Ccdc107, Rsu1, Ccdc40, Tnfsf9, Zfp160, Smu1, Ndufb9, Mtm1, Cryzl2,
Vps37b, Gm7324, Ugp2, Safb, Cd69, Prdm4, Arhgap11a, Entpd7, Nap1l4, Gm10944, Reep6, Ccne1, Defb30, Rasgrf1, Xpnpep3, Ighv1-18, Tep1, Hsd3b9, Nup210, Ighv10-3, Lims1, Atp6v1f, Hpf1, Uts2b, Eny2,
Edar, Cdc5l, Col4a6, Hif1an, Dcdc2c, Tmem130, Myo1g, Tmem63b, Scaf8, Kcng1, Sik3, Mogat2, Krt88, Nuak2, Ap3b1, Nr1d2, Washc1, Ppm1h, Otud3, Dmrtb1, Ppp1r1a, Gm13278, Ssh1, Cc2d1b, Gm12888,
Sell, Akp3, Cstf1, Htr2c, Gsk3a, Tmeff2, Nalf2, Irs2, D330020A13Rik, Zmym4, Ct55, Plac1, Ticam2, Sox21, Cnot9, Trim72, Txndc11, Msmp, Slc1a5, Vmn1r219, Ankrd39, Vsx2, Arhgap45, Snrpd3, Gpr15lg,
Tmem126a, Scd2, Sync, Syt6, Sprr2d, Arglu1, Ep400, Amer2, Cops7a, Ing5, Alg5, Kirrel3, Ccn2, Nckap5, Tnrc6b, Cmya5, Cdc37l1, Kif2a, Taok2, Glis1, Crybb3, Slc35c1, Chchd6, Tas2r139, Ces2c,
Usp34, Rarg, Tdp1, Avil, Ccdc32, Fhod1, Grb7, Siral2, Pbld2, Prelid3a, Oas1b, Igflr1, Tlcd4, Pdik1l, Speer4e2, Apobec1, Dnaja2, Tmub2, Zfp960, Prss35, Tlcd2, Pdlim1, Mpz, Bdkrb2, Odam,
Epas1, Atp8b1, Gar1, Cst6, Gm17455, Pfkfb3, Psg21, H2-DMb2, Slc35f2, Elof1, Pkd1l1, Endov, Tatdn3, Vmn1r44, Pim2, Spata4, Slco6c1, Psors1c2, Slco1a8, Zfp398, Lim2, Ighv5-12, Ms4a5, Gmppb, Mettl18,
Rbms3, Abo, Sema4d, Or10g3b, Fth1, Comp, Igf1, Armcx6, Hmox2, Msi2, Gbp7, Wfdc9, Gm21915, Xpnpep1, Actr1a, Or10ah1-ps1, Tmem106b, Abcc3, Bcl2a1b, Ccdc51, Hsf1, Gprin3, Usp53, Irf7, Oxsm,
Usp21, Catsperh, Rpap2, Topaz1, Rfng, Shf, Chrdl2, Ccdc88a, Disp1, Filip1, Ptgr1, Ino80b, Sema4b, Zbtb7a, Haus7, Tmem101, Iffo1, Mios, Utp20, Casp8ap2, Zfp385a, Lipo3, Ccl8, Smco4, Fam131b,
Gm10135, Asz1, 5330417H12Rik, Angptl7, Btbd10, Clcn5, Tgfb1i1, Uqcr11, Sec14l1, Slc24a4, Samd4, Prss12, Mov10, Hemk1, Hsf3, Zik1, Pdzd9, Ttll5, Kifc2, Cth, Cul3, Trbj2-4, Sparcl1, Micall2, Nek11,
Slc43a2, Jakmip1, Vps45, Tbc1d15, Etfrf1, Gm12728, Itpr2, Arl8a, Ebf2, Mavs, Zfp512b, Glrb, Or10j2, Cibar2, Rps6ka2, Rbm39, Htatsf1, Slc8a1, Slc12a5, Tapbpl, Rsl24d1, Nxf2, Smim30, Chmp3, Ninj1,
Thrsp, Tut4, Haghl, Cdkn2c, Yipf7, Ctu1, Plekha5, Strc, Igf1r, Trim15, Iscu, Galnt16, Morc2b, Hecw2, Tspan9, Prom1, Tm7sf3, 1500011B03Rik, 4930595D18Rik, Ctsq, Zbtb35, Galk2, Synpo, Pck1, Galm,
Ptp4a1, Slc39a1, Zfp988, Cmah, Or10a49, Fam13b, Etv4, Ubxn7, Fmc1, Phospho2, Dctd, Arhgap21, Dctn5, 6330409D20Rik, Cuta, Slc38a6, Dcpp2, Ddx39a, Ywhab, Dcst1, Ca4, Prr5l, Slc17a9, Amt, Smpd2,
Or52n4, Klk1b9, Tmem196, Def8, Ido1, Gm5084, Pdcd1, Atoh7, Slitrk2, Armcx1, Ldb3, Adgrg5, A730071L15Rik, Melk, Ruvbl1, Ighg2b, Grk3, Mpg, C2cd2, Atl3, Chuk, Hrk, Gbx2, Rnf215, Kdsr,
Zc3h4, Perm1, Meis3, Edn3, Apoo, Cd33, Itga9, Slfn8, Gm826, Nkpd1, Pomc, Sh3bgrl3, Sos2, Timm23, Cds2, Gas1, Slc27a3, Ift172, Sfrp5, Gabrb1, Ezh1, Zan, Tmem268, Aldh1l1, Tmbim4,
Rce1, Sh3bp1, Crtc2, Gm4791, Leo1, Cdh4, Wfdc5, Pcsk2, Pmch, Akr1b1, Ankrd12, Il7, Lyve1, Lcn9, Agtpbp1, BB014433, Ube2e2, Inka1, Rerg, Zbtb11, Megf6, Ankrd44, Pnma6e, Ttc3, Mycbp,
Syvn1, Neto2, Phf5a, Pla2g2d, Zc3h11a, Pan3, B3gnt2, Igf2r, Isy1, Gtf2h1, Setd2, Tbc1d2b, Hlcs, Tfb2m, Gpbar1, Kcne2, Klk1b24, Acte1, Prss56, Serpinb7, Klf9, Aadat, Pdcd4, Ncoa1, Zfp341,
Lypd3, Sbp, Emc10, Tmem129, Mal2, Psmb10, Lat, Hgfac, Ampd1, Stx11, Camkk2, Popdc2, Serpina10, Tgfb3, Mrpl27, Timm13, Stx6, Btbd18, Hs3st5, Ndrg3, Trappc3l, Pde6g, Slc13a1, Ubash3a, Kantr,
Spag9, Pmaip1, Pabir2, Ly9, Tgfbi, Hnrnpc, Gipc3, Cdh16, Pop5, Zfp81, Ntf3, Ppp4r2, Fancb, Sectm1b, Adcy3, Odr4, Epcam, Atm, Pcdh9, Dock2, Atg9a, Clnk, Dhx36, Slain2, Cd22,
Ogdhl, Ccr6, Nxpe4, Aox4, Ankub1, Cbfb, Srsf10, Ddx56, Scara3, Wap, Ccdc12, Rnf214, Dennd2d, AF067061, Zfyve16, Med13, Gm10181, Dab2ip, Psma4, Speg, Pnpla5, Mrm2, Alpi, Khsrp, Gsdmc,
Slc18a1, Wnt3a, Sult2a2, Fam228b, Clstn3, Cilk1, Myc, Fam135a, Pou3f3, Mrgpra6, Gamt, Urad, Gm14408, Gpr6, Tmem200b, Bin2, Trim36, Aplp2, H2-Oa, Spryd3, Chic2, Dmpk, Atrx, Ppfibp2, Or52b4i,
Fam43a, Prl7a2, Chst13, Thoc2, Serpina16, Cspg4b, Atxn1, Map1b, Zc3h12d, Cd34, Wfdc15b, Zfp493, Mrpl42, Lrrn3, Atp5f1b, Ankrd24, Ppm1j, Cfap299, Klhl12, Rfc4, Atp1a4, Josd1, Acap2, Esam, Xrcc6,
Insyn2b, Zcchc4, Dync2i1, Dynlt2b, Unc93b1, Gm19684, Cfap65, Nr3c2, Sav1, Sntb2, Xkr8, 4930555F03Rik, Cytip, Abca17, Anapc7, Rala, Mcph1, Nr1h2, Tnfsf14, Bcar1, Onecut3, Ermard, Gen1, Trim54, Vmn2r110,
Cpa4, Camk2n2, Fcrl1, Ubac1, Lyrm1, Blnk, Sar1b, Ftsj1, Map4k2, Rtbdn, Med22, Thoc1, Sgcb, Rxfp1, Ccdc33, Mc5r, Rasal1, Sulf2, Srl, Or5a1, Vstm2b, Fbxo5, Kcns3, Miga2, Zfp143,
Phf23, Ccdc152, Ahsg, Cpe, Fbxo42, Gm9821, Mars1, Pcbp3, Gnptg, Ssr1, Nrg4, Dynll1, Gfi1b, Nek3, Or5b12b, Cdh15, Tbc1d8, BC024978, Gm5089, Micu3, Defb3, Sall2, Tmed4, Klk13, Agbl4,
Shank3, Dnm1, Slc25a26, Nradd, Rac2, Gramd4, Spi1, Spart, Kcnk9, Nmbr, Hprt1, Bpgm, Fbxo9, Dbf4, Gm5113, Ppil1, Gm17175, Nucb2, Prkcg, Cox5b, Slc39a9, Acadsb, Ptgs2, Gbx1, Ercc2,
Wipi1, Stxbp1, Keg1, Llgl1, Tapt1, Vxn, Lamc3, Rims2, Rab14, Ccdc181, Mmp23, Cntnap4, Foxf1, Rere, Nagk, Gm16253, Lce3c, Dlgap5, Gltp, Traj17, Pctp, Clmp, Ghitm, Mfsd1, Rhox3h,
Apoa5, Armcx5, Cyp27a1, Slc4a7, Uhrf1, Nlgn2, Steap3, Inpp5b, Inafm1, Fam222a, Zfp420, Nol7, Krtap9-21, Wfikkn2, Prkaca, Ephx1, Pramel12, Ly86, Dpysl4, Cmbl, Pbx1, Gpr39, Glyctk, Ereg, Catsperd,
Trpc1, Atp8a1, Fastk, Tmem138, Dab1, Sertad1, Fcrlb, Dmc1, Ptpn2, Ipo8, Ascc2, Rpa3, Kif18a, Olfm4, Trdv4, Trnau1ap, Socs4, Pgpep1l, Zfp277, Cirbp, Igkv4-61, Ddx1, Sun3, Ripk2, Lims2,
Fam131c, Col6a5, Siglec5, Abhd17b, Rd3l, Moxd2, Kars1, C1qtnf3, Zfp408, Vma22, Mastl, Nkx6-1, Tcaf1, Casp1, Gria2, Cdhr4, Pnldc1, Slc2a7, Gm20604, Prmt9, Pax2, Prpf38b, Il17re, Ccdc71l, Vsir,
Fate1, Stac3, Shisa7, Krtcap3, Nr1i2, Abcd1, Mbl1, Slc68a2, Cfap410, Syap1, Alcam, Pard3b, Dnaaf5, Miip, Or10ag59, Smyd5, Selp, Cebpz, Add1, B430218F22Rik, Lce3e, Bphl, Mrgpre, Casz1, Pth1r,
Cks1b, Srms, Slc46a1, Siglecl2, Arsb, Klrd1, Dvl3, Tpm4, Flad1, Akt3, Cox8a, Tbc1d24, Vdr, Emc7, Eed, Nmnat3, Cilp, Prorsd1, Gria3, Ccnyl1, Sh3rf1, Slco1a7, Celf2, Jade1, BC048507,
Cnbd1, Sdr16c5, Pop7, Ecsit, Sema5b, Zfp773, Klhl15, Mbd2, Tox2, Hspd1, Dennd4b, Dbr1, Agmo, Polr2b, Smg8, Heatr6, Pi4kb, Gm14322, Ifi211, Pdcd6ip, Vkorc1l1, Ptprn2, Smarcd2, Fkbp8, Or2t45,
Pdgfra, Tmem68, Hook3, Otoa, Tsc22d3, Slamf6, Prrx2, Rad51c, Cnnm1, Ilkap, Fosl2, Dnah6, Tmem245, Rtp3, Vwa7, Gpr137c, Sash1, Agt, Scn7a, Gtf2b, Gemin4, Ddah2, Immt, Tor4a, Ppp2r2b,
Golga5, Mgst2, Oc90, Mrpl53, Matr3, Sh3tc1, Snrk, Arhgap23, Pip4p2, Gdf5, Klhdc1, Dcakd, Fam178b, Zfp780b, Diaph3, Wbp2nl, Ifi214, Zbtb4, Strn3, Arhgap29, Oard1, Lcn12, Slc9d1, Or5k17, C2cd3,
Tbce, Cry1, Nos1ap, Trpc6, Cep192, Exosc1, Cntn6, Fgf16, Otor, Esrrg, Drosha, Utp4, Pom121l12, Galnt15, Dok5, Phlda3, Atn1, Lmnb1, Cyp11a1, Btg1, Cd4, Ccl4, P2ry14, Speer3, Nfib,
Faap24, Trim56, Or5d40, Asb4, Cisd1, Sap30bp, Zfp266, Lefty1, Prlhr, Otop3, Ddx42, Zfp982, Gpr180, 2610318N02Rik, Coa4, Gm11172, Tmem150c, Kcnu1, Pgap2, Tmem79, Qrsl1, Sapcd2, Fbxo43, Tro, Pacs1,
Acp2, Trp53i13, Lactb, Htr1b, Jsrp1, Ddit4l, Tnfsfm13, Eci3, Cfap298, Eif3e, Hvcn1, Gm13889, Vars2, Kcnmb2, Atf5, Cela3b, Stat6, Tpmt, Lig4, Tmem82, Gbp9, Eno3, Cnot10, Neurod1, Phldb2,
Plekhg5, Cwh43, Zfp1008, Hmgcll1, C2cd2l, Selenof, Dtd1, Thoc2l, Spaca7b, Tigit, Sco2, Adgrg1, Nob1, Dlg2, Cfap210, Sntg2, Brf2, Dtymk, Aldh1a2, Bank1, Lman1, Tstd1, Slc25a32, Nr5a2, Or5k1b,
Fubp3, Mppe1, Dpy19l4, Obox8, Zfp696, Secisbp2, Atp5po, Osgin2, Cblc, Tssk3, Tox, Armc8, Hnrnpul2, Galr3, Nsmce3, Agrn, Scg3, Gm10563, 8030441M13Rik, Rnd3, Zfp512, Lgals2, Slc16a14, Gm42791, Etv1,
Gprc6a, Or1ab2, Gm9978, Rprd1b, Kntc1, Rps29, Nectin2, Tmprss4, Ndufc2, Eomes, Duox2, Tbc1d30, Trim60, Ighv8-4, Ric3, Septin6, Got1l1, Hmx2, Srgap2, Ppp1cb, Stk38l, Eif4a3, Mthfsd, Acaca, Tnks2,
Pyroxd2, Ndufa11, Nop58, Atp5f1a, Cfap53, Apoh, Zfp777, Gldc, Mroh2a, Cadm4, Tbc1d12, Sf1, Otud6a, Zfhx3, Cyth2, Slc45a2, Tmed8, Slc6a4, Gpr12, Nudt9, Abca6, Hdgfl2, Mttp, Eya4, Qser1,
Tigd3, Pex13, Edf1, Map7d2, Pex11a, Rap1gap, Smim7, Igsf9b, Dennd1b, Ssr3, Srf, Sox14, Acot8, Slc37a1, Clca3a2, Atxn1l, Ldb1, Trmt5, Pomt1, Pgbd1, Zfp788, Serpinb11, Cavin2, Rai1, Sh2b2,
Mettl25, Dgkk, Cdkn1a, Rbpms, Tmem182, Cep135, B230104I21Rik, Trappc13, Ifi27l2a, Kif21a, Trpv6, Rin3, Rela, Fam163a, Cldn34b4, Mei1, Hs6st3, Agap2, Prr14, Pnliprp1, Sirpa, 4930408O17Rik, Srebf1, Sdk2, Gm7247,
Kat2b, Lin37, Rln1, Avpr2, Rbpj, Rbfox1, Cul7, Ccn1, Nfe2l2, Muc1, Sdcbp2, Zfp521, Armc5, Klk1b4, Zdhhc13, Slc9a6, Rrp1b, Cdca5, Rps9, Trim30b, Mogs, Tmem117, Nlrc3, Nt5dc3, Speer4f1
